Organism: Mus musculus
Source: Gene Ontology annotations
Aspect: molecular function
Evidence codes: IBA biological aspect of ancestor; IDA direct assay; IEA electronic annotation; ISO sequence orthology

Genes annotated directly (2):
- Padi2: enables, IBA
- Padi4: enables, IDA PMID:15339660; IBA; IEA; ISO

GO term: histone arginine deiminase activity
Catalysis of the reaction: H2O + histone 3 L-arginyl = histone 3 L-citrullyl + NH4+, resulting in histone citrullination.
Identifier: GO:0140794
Synonyms: histone-arginine deiminase activity
Parent terms: is a protein-arginine deiminase activity; is a histone modifying activity
Child terms with annotated genes: histone H3 arginine deiminase activity (2)
